# regulation of cellular response to insulin stimulus

Organism: Xenopus tropicalis
Source: Gene Ontology annotations
Aspect: biological process
Evidence codes: IEA electronic annotation

Any process that modulates the frequency, rate or extent of cellular response to insulin stimulus.

Genes annotated directly (2):
- bglap2 (bone gamma-carboxyglutamate (gla) protein (osteocalcin) 2): acts upstream of or within, IEA
- bglap (bone gamma-carboxyglutamate protein): acts upstream of or within, IEA

Further genes annotated to more specific terms (8):
- tns2 (tensin 2)
- grb14 (growth factor receptor bound protein 14)
- grb10 (growth factor receptor bound protein 10)
- inpp5k (inositol polyphosphate-5-phosphatase K)
- igf3 (insulin-like growth factor 3)
- c1qtnf12 (C1q and TNF related 12)
- igf2 (insulin like growth factor 2)
- pid1 (phosphotyrosine interaction domain containing 1)

Identifier: GO:1900076
Parent terms: is a regulation of response to stimulus; is a regulation of cellular process
Regulates: regulates cellular response to insulin stimulus
Child terms with annotated genes: negative regulation of cellular response to insulin stimulus (5); positive regulation of cellular response to insulin stimulus (3)
